Organism: Homo sapiens
Source: Enrichr library Azimuth 2023
Set type: marker genes of a cell type
Resource: https://azimuth.hubmapconsortium.org/

Genes (9):
C12orf75 GZMB IRF7 IRF8 ITM2C JCHAIN LTB PLD4 TCF4

Gene list: Lung V2 (HLCA)-ann Level 4-Plasmacytoid DCs
